Transcription factor: HMX1 (H6 family homeobox 1)
Species: Homo sapiens
Database: ChEA3 tissue library, other lower GI
Content: genes co-expressed with the factor in samples of this tissue

Co-expressed genes (300):
MAS1L, HDC, HOXC8, CTSG, TPSAB1, DPT, C11orf96, CNGA3, PLXNB3, CMA1, AOC3, IL9RP4, USP9YP2, SLC8A2, KCNQ4, CPA3, KLF2, ITIH5, HES4, PRIMA1, AC255361.1, HOXC6, AC234582.2, RBPMS2, MMP23B,
TPSB2, SPEG, SPRR2B, ASB2, RTP5, NKX2-3, TNXB, RP11-438L7.3, FGF16, MAS1LP1, TSPAN18, RP11-761N21.2, BOC, CSF1, EHBP1L1, RPL6P5, ITPKB, TDRD10, PCP4L1, PGM5, LMNA, RP11-96J15.1, PLIN4, GALR2, EGR3,
PDLIM3, RPL7P55, KDM6B, NTM, HSPB8, RP11-216N21.1, HSPB1P1, RP11-434H6.2, RTL3, LIMS2, ADAMTS14, HMCN2, MIB2, NFATC1, GOLGA6L11P, HAS1, PLN, RGMA, NR4A1, ECRG4, MMP23A, PKD1P1, VEGFD, CCDC9B, CKBP1,
ITGA7, JUND, CCN1, EBF2, EGR2, RP11-478C6.1, GUCA1A, H1-10, CHRDL2, COL6A2, C1QTNF3, MAFK, DMPK, NGFR, ENTR1P2, IRF2BPL, SMYD1, NTSR1, RP11-64B16.2, CLEC2L, CDC42EP5, SMTN, MCAM, PSD, GPR17,
ATP1A2, SEMA3B, ADCY5, RP11-834C11.12, CSRP1, SSTR4, METRNL, AC009237.5, SOX10, JUNB, WNT9A, SFRP2, TPPP, MRPL9P1, RP11-958N24.1, KCNH2, PTGIS, AC010492.4, CPXM2, PKD1, SYNPO, ABHD17A, PLA2G2A, GATA1, TAGLN,
AQP1, GAS7, MAP3K14, CEBPD, SACK1D, RNF122, CNN1, MN1, HLA-DRB2, HTRA3, MT2P1, ADCYAP1, RHOB, CCDC69, MMP28, SHANK3, NFKB2, CH17-262H11.1, RP11-72I8.2, C7, GIPC3, MAPK4, PLEKHG4, FBRSL1, KCNA1,
MYH11, CTD-2350C19.5, EMILIN1, ZNF219, AC096582.9, FHL1, RP4-641G12.4, RALGDS, PI16, SRF, PPP1R1A, NPTX1, IL4R, FAM20C, DUSP1, IQCJ-SCHIP1, ACE, DAAM2, BAHCC1, NR4A3, KDM5D, TNK2, DNAJB5, TACR2, MRGPRD,
BCL3, CRY2, PDZD4, CMIP, ZNRF2P3, MYL9, JPH2, COL16A1, TSPAN11, ACAP3, TMEM238, MLXIP, C1QL2, MAP7D1, CXCL2, LAMB2, OTOP2, COL18A1, RANP1, PCDH8P1, EGR1, PPP1R12C, COL5A3, FAM163B, HNRNPA1P63,
AC010086.1, RP4-640E24.1, EFHD2, SORBS1, IGKV7-3, ZNRF2P1, GSN, DES, ELN, RPL31P57, SLC29A1, AKAP17A, SLITRK3, PPIAP1, CDH23, CAVIN1, TPM2, PER1, FOXF1, IGHV7-40, GRIK5, TINAGL1, RLBP1, HOXC4, TRIP10,
SPEM2, RP11-156F23.2, NEURL1B, PIEZO1, RP11-738O11.13, CD34, IGSF9B, SDF4, PNCK, IGHV3OR16-6, DUSP8, TUBB2A, IGKV2-18, POPDC2, CACNA1C, PDLIM7, SVIL, ACTG2, FBRS, CAMK2G, MAB21L2, CBX7, SPNS2, SNRPCP8, RIN3,
DGKZ, RPL30P4, CAPN15, MUC2, THRA, SIRPA, TSPY5P, IL11RA, TEF, RPL36AP51, MIDN, TMEM176A, COLEC12, COL8A2, TMEM278, SLC25A20P1, HR, FZD7, TRIM60P13, TNS1, PKD1P6, HOXC5, HDAC5, HNRNPA1P19, MMP15,
PDZRN4, SLC25A5P6, VASP, SORCS2, NCS1, ANKRD63, RP11-545G3.2, GNAO1, DPYSL3, SLC38A10, ACKR3, FCGRT, AC092013.1, ATF3, CIC, MICALL2, FAM90A27P, NOTCH1, SOHLH1, REG4, LTBP3, FNDC1, ZSCAN18, NTN1, SKI
